# NSD2 (nuclear receptor binding SET domain protein 2) (part 2 of 2)

Organism: Homo sapiens
Source: GTRD 20.06
Method: at least one ChIP-seq meta-cluster of the factor in the promoter, -1000 to +100 bp from the transcription start site

Bound genes, continued:
IL12A-AS1, IL15RA, IL1R1, IL23A, IL2RG, IL5, IL5RA, IL6R, ILK, IMMP1L, IMP3, IMP4, IMPDH1, INCENP, INKA2, INO80B, INO80B-WBP1, INSIG1, INTS10, INTS7, IQCH, IQCH-AS1, IQCN, IQUB, IRF2BP1,
IRF4, IST1, ITFG1, ITGA4, ITGAV, ITGB1, ITGB2, ITGB4, ITK, ITM2BP1, ITPA, ITPR1, ITPRID2, ITSN1, IVNS1ABP, IWS1, IZUMO1, JAML, JMJD1C, JOSD2, JPX, KANSL1, KANSL3, KAT6B, KATNA1,
KBTBD3, KBTBD8, KCNE3, KCNK1, KCNMB3, KCNN4, KCNQ4, KCP, KCTD9, KDELR1, KDM1A, KDM2A, KDM3A, KDM3B, KDM4B, KDM7A, KDM7A-DT, KDM8, KF459542.1, KHDRBS1, KHK, KIAA0232, KIAA0825, KIAA1191, KIAA1586,
KIAA1614, KIAA1958, KIF18A, KIF1B, KIF20B, KIF22, KIF23-AS1, KIFAP3, KIFBP, KIFC1, KIFC3, KLF1, KLF13, KLF6, KLHL17, KLHL20, KLHL21, KLHL22, KLHL27, KLHL7, KMT2A, KMT2C, KMT2E, KNTC1, KPNA6,
KRABD3, KRT8, KRTAP10-6, KSR1, LAGE3, LAMB1, LAMB4, LAMC3, LAMTOR4, LAMTOR5, LAMTOR5-AS1, LARP4, LCA5, LCMT1, LCMT1-AS1, LCP2, LDLR, LEKR1, LEPR, LEPROT, LETM2, LETMD1, LGR4-AS1, LIAT1, LIG1,
LIMA1, LIMS1, LIN54, LINC00240, LINC00243, LINC00339, LINC00574, LINC00667, LINC00689, LINC01011, LINC01270, LINC01287, LINC01348, LINC01409, LINC01426, LINC01433, LINC01446, LINC01524, LINC01547, LINC01558, LINC01635, LINC01641, LINC01703, LINC01988, LINC01992,
LINC02458, LINC02476, LINC02608, LINC02615, LINC02724, LINC02762, LINC02882, LINC02901, LINC02908, LINC02980, LINC02985, LINC03008, LINC03011, LINC03014, LINC03015, LINS1, LIPT1, LIPT2, LIPT2-AS1, LMBR1, LMBRD2, LMNA, LNPEP, LOC100128059, LOC100128362,
LOC100131496, LOC100420066, LOC100996660, LOC101927259, LOC101928893, LOC101928994, LOC102723701, LOC105370947, LOC105371062, LOC105371240, LOC105371430, LOC105372430, LOC105372738, LOC105374593, LOC112268198, LOC124900275, LOC124900372, LOC124900490, LOC124901405, LOC124904542, LOC124906209, LOC127814295, LONP2, LPAR5, LRCH4,
LRIG1, LRIG2, LRIG2-DT, LRP1, LRP3, LRP4-AS1, LRRC37A5P, LRRC37B, LRRC41, LRRC47, LRRC59, LRRC74B, LRRC8C, LRRIQ3, LSM10, LSR, LSS, LTBP1, LTBP3, LTBP4, LTK, LTN1, LUC7L, LUC7L2, LUC7L3,
LURAP1, LUZP1, LYPLA1, LYPLAL1, LYPLAL1-DT, LYRM4, LYRM7, LYST, LYZ, LZTFL1, LZTR1, LZTS2, MACF1, MAD1L1, MADD, MAFG, MAGI1, MALAT1, MAN1B1, MAN2A2, MAN2B2, MAP1LC3B, MAP3K11, MAP3K12, MAP3K20,
MAP3K4, MAP4, MAP4K4, MAPK13, MAPK6, MAPK8, MAPKAP1, MAPKAPK5, MAPKAPK5-AS1, MAPKBP1, MARCHF2, MARCHF5, MARCHF6, MARK4, MARS1, MAST2, MATCAP2, MAZ, MBL1P, MBLAC1, MBNL1, MBTPS1, MC1R, MCAM, MCCC1,
MCCC2, MCF2L2, MCHR1, MCL1, MCM3AP, MCM4, MCM7, MCM8, MCM8-AS1, MCOLN1, MCRS1, MCUB, MDH1, ME1, MEAF6, MEAK7, MECR, MED13L, MED15, MED17, MED18, MED21, MED23, MED30, MED7,
MED8, MEGF8, METAP1D, METAP2, Metazoa_SRP, METTL13, METTL15, METTL25, METTL25B, METTL2B, METTL8, MEX3C, MFAP3, MFN1, MFSD11, MFSD12, MFSD2B, MGAT3, MICAL3, MICB, MICOS10, MICOS10-DT, MIDEAS, MIEF1, MILR1,
MINCR, MINDY1, MINDY2, MINDY2-DT, MINK1, MIP, MIR101-1, MIR1231, MIR1293, MIR142HG, MIR1538, MIR155HG, MIR17HG, MIR196A1, MIR3074, MIR3143, MIR3155A, MIR3163, MIR335, MIR3651, MIR3671, MIR3934, MIR4257, MIR4316, MIR4479,
MIR4484, MIR4524A, MIR4716, MIR4729, MIR4797, MIR5093, MIR5194, MIR548AU, MIR548O, MIR659, MIR6726, MIR6735, MIR6798, MIR6823, MIR6855, MIR7155, MITD1, MKLN1-AS, MKRN1, MKRN2, MKS1, MLF1, MLF1-DT, MLF2, MLKL,
MLLT6, MLST8, MMADHC, MMUT, MNT, MNX1, MOB3A, MORC3, MPC1, MPC2, MPHOSPH10, MPHOSPH9, MPI, MPP1, MPV17L2, MPZL1, MR1, MRAP-AS1, MRC2, MRE11, MRGPRX12P, MROH1, MRPL15, MRPL16, MRPL17,
MRPL20, MRPL24, MRPL30, MRPL33, MRPL39, MRPL40, MRPL44, MRPL55, MRPL57P3, MRPL58, MRPS16, MRPS23, MRPS27, MRPS30, MRPS30-DT, MRPS31P5, MRPS33, MRTFA, MSH4, MSMO1, MST1, MSTO1, MT-CO1, MT-CYB, MT-ND1,
MT-ND3, MT-ND4, MT-ND4L, MT-ND5, MT-RNR1, MT-RNR2, MT-TF, MT-TG, MT-TH, MT-TL1, MT-TL2, MT-TQ, MT-TR, MT-TS2, MT-TV, MT-TW, MT2A, MTCH2, MTCL1, MTCO3P12, MTCP1, MTDHP1, MTERF2, MTF2, MTFR1,
MTFR2, MTG1, MTHFD1, MTHFS, MTMR12, MTND5P11, MTND6P21, MTND6P4, MTO1, MTOR, MTRES1, MTURN, MUTYH, MVD, MXD3, MYB, MYCBP, MYH9, MYL4, MYO1D, MYO9B, MYOM1, NAA40, NAAA, NADK,
NAGA, NANS, NAP1L1, NAP1L4, NAPSA, NARS2, NAT10, NBEAL2, NBPF1, NCALD, NCAPG, NCEH1, NCKAP1, NCKAP1L, NCOA2, NCOA3, NCOA4, NCOA5, NCOA6, NCOA7, NCOR2, NCR1, NCR3, NDC1, NDC80,
NDRG3, NDST1, NDUFA12, NDUFA3, NDUFAF1, NDUFAF6, NDUFB2, NDUFB8P2, NDUFC1, NDUFS3, NDUFV2, NDUFV3, NEAT1, NECAB2, NECAP1, NEDD9, NEK2, NEK2-DT, NEK8, NFAT5, NFE2, NFE2L2, NFIA, NFIX, NFKBIB,
NFX1, NFYC, NHERF2, NHLRC4, NHP2, NIBAN1, NIM1K, NIP7, NIPA2, NIPAL3, NIPSNAP2, NKAP, NKTR, NLRX1, NMBR, NME1, NME1-NME2, NMRAL1, NNMT, NOB1, NOL11, NOL4L, NOP14, NOS3, NOSIP,
NOX5, NPHP4, NPHS1, NPLOC4, NPM1P39, NPTN, NQO2, NR0B2, NR2C2, NR3C1, NRBF2, NRDC, NRSN2, NSD1, NSFL1C, NSMAF, NSMCE2, NT5DC1, NT5DC4, NTAN1, NTRK1, NUB1, NUBP1, NUBP2, NUDT22,
NUF2, NUFIP2, NUMA1, NUP133, NUP153, NUP210, NUP214, NUP37, NUP42, NUP43, NUP54, NUP93, NUP98, NUSAP1, NVL, OCEL1, OCIAD1, ODAD4, ODR4, OGDH, OGFOD1, OGFOD2, OGT, OPA1, OPLAH,
OPRM1, OR2W1-AS1, OS9, OSBPL3, OSCAR, OTUD6B, OTUD6B-AS1, OTULIN, OTULIN-DT, OXNAD1, OXSR1, P2RX6, P2RY6, P3H1, PA2G4, PACC1, PAFAH1B1, PAFAH1B2, PAICS, PALMD, PAN2, PANK3, PAPLN, PARK7, PARN,
PARP10, PARP2, PARPBP, PAX6, PBLD, PBRM1, PBX2, PBX3, PBX4, PC, PCAT19, PCBP1-AS1, PCDHGB1, PCF11, PCLAF, PCNX3, PCNX4, PCNX4-DT, PCSK7, PCYT1A, PDCD10, PDCD6, PDCD6IP, PDE11A, PDE4C,
PDE4DIPP6, PDE6D, PDE7A, PDF, PDHB, PDIA4, PDLIM5, PDXDC1, PDXDC2P, PDXK, PEDS1, PEDS1-UBE2V1, PER1, PES1, PEX39, PEX6, PFKFB3, PFKFB3-AS1, PFKFB4, PGAP2, PGD, PGGHG, PGM3, PGP, PGRMC2,
PGS1, PHACTR1, PHACTR4, PHAX, PHB1, PHB2, PHC2, PHC3, PHF12, PHF19, PHF21A, PHKG2, PHLDB1, PHOSPHO2, PHTF1, PI4KA, PI4KAP2, PICALM, PIEZO1, PIGA, PIGC, PIGF, PIGQ, PIGU, PIGX,
PIK3C3, PIK3CD, PIK3R2, PILRB, PIP5K1B, PIP5KL1, PITRM1, PITX1-AS1, PJVK, PKD1L2, PKD2L2, PKLR, PKN1, PKN2, PKN3, PKNOX1, PKP4, PLA2G4E-AS1, PLAAT4, PLAG1, PLAU, PLCH1, PLEC, PLEKHA5, PLEKHA8P1,
PLEKHG5, PLOD1, PLOD3, PLPBP, PMPCB, PMS2CL, PNCK, PNPLA6, PNPLA8, PNPT1, PNRC2, POLD1, POLD3, POLE, POLE2, POLG, POLL, POLN, POLR1B, POLR1F, POLR2G, POLR3E, POM121, POM121C, POMGNT1,
POP5, POP7, POT1, PPA1, PPARD, PPAT, PPBPP2, PPCS, PPFIA3, PPHLN1, PPIA, PPIE, PPIEL, PPIH, PPIL2, PPM1D, PPM1F, PPM1G, PPM1K, PPME1, PPP1CB, PPP1CC, PPP1R11, PPP1R12B, PPP1R12C,
PPP1R8, PPP2R5A, PPP2R5C, PPP4R3B, PPP6R1, PPP6R3, PPWD1, PRAME, PRAME-AS, PRC1, PRCP, PRDM15, PRDM4, PRDX4, PRDX6-AS1, PRELID3B, PREPL, PRF1, PRKAB1, PRKAG2, PRKAR2B, PRKCZ, PRKD2, PRKDC, PRKRA,
PRKRIP1, PRMT7, PRMT9, PROSER1, PROSER3, PRPF3, PRPF38B, PRPF40A, PRPSAP1, PRR14, PRR14L, PRRG2, PRSS21, PRSS23, PRX, PSMB3, PSMB5, PSMB9, PSMC4, PSMD13, PSMD14, PSMD14-DT, PSMD5, PSMD9, PSMF1,
PSMG3-AS1, PSRC1, PSTK, PTAR1, PTBP1, PTCD2, PTCRA, PTGES2, PTGES2-DT, PTGES3, PTGES3L, PTGES3L-AARSD1, PTK2, PTK7, PTPDC1, PTPMT1, PTPRF, PTPRJ, PTPRN, PTRH2, PUM1, PUM2, PURB, PWWP3A, PXN-AS1,
PYCR2, PYGO2, R3HDM2, RAB12, RAB1A, RAB30, RAB30-DT, RAB36, RAB3A, RAB3GAP2, RAB3IL1, RAB4A, RAB5IF, RAB6A, RABEP2, RABEPK, RABGAP1, RABGAP1L, RABGGTB, RACK1, RAD1, RAD23A, RAD23B, RAD50, RAD54L,
RAF1, RANBP1, RANBP2, RANBP3, RANBP3-DT, RANBP9, RAP1B, RAP1GDS1, RAPGEF2, RARS1, RBBP5, RBBP8, RBKS, RBL2, RBM14, RBM14-RBM4, RBM17, RBM28, RBM33-DT, RBM34, RBM39, RBM4B, RBM6, RBM7, RBSN,
RC3H1, RC3H2, RCC1, RCC2, RCC2-AS1, REL-DT, RELN, REPIN1, RERE, RETREG3, REXO5, RFC1, RFC2, RFNG, RFX1, RFX2, RGL1, RGL2, RGS2, RGS20, RGS5, RHBDF1, RHBDL1, RHEB, RHEBL1,
RHOBTB3, RHOC, RIC8B, RIF1, RILPL2, RINT1, RIOK3, RLIG1, RMDN3, RN7SL146P, RN7SL174P, RN7SL192P, RN7SL242P, RN7SL263P, RN7SL382P, RN7SL535P, RN7SL608P, RN7SL65P, RN7SL681P, RN7SL789P, RN7SL812P, RNA5SP174, RNA5SP236, RNA5SP478, RNF123,
RNF14, RNF144A, RNF145, RNF157, RNF157-AS1, RNF166, RNF182, RNF220, RNF24, RNF31, RNF34, RNF4, RNF43, RNF5, RNF7, RNF8, RNU1-109P, RNU1-58P, RNU5E-6P, RNU6-244P, RNU6-502P, RNU6-563P, RNU6-821P, RNU6-881P, RNU6-993P,
RNU6ATAC, RNU6ATAC24P, RNU7-110P, RNU7-11P, RNU7-181P, RNVU1-15, RNVU1-27, RNVU1-2A, RNVU1-3, RNVU1-6, RO60, ROCK1, ROCK1P1, ROGDI, ROPN1L, RORA-AS1, RPA2, RPAP2, RPL10A, RPL10P17, RPL14, RPL15P4, RPL18, RPL18A, RPL21P76,
RPL22L1, RPL23A, RPL23AP34, RPL23AP79, RPL26P27, RPL26P29, RPL27A, RPL6, RPL7AP37, RPL7AP60, RPL7AP70, RPLP0, RPP40, RPPH1, RPRD2, RPS10, RPS12, RPS12P12, RPS13, RPS15, RPS21P1, RPS5, RPS6KB1, RPS7, RPS9,
RRAGC-DT, RRAS2, RREB1, RRM1, RRM2B, RRP1, RRP15, RRP36, RRP8, RRS1, RRS1-DT, RSBN1, RSL24D1, RSPH1, RSPH1-DT, RSPH14, RSPH3, RSRC2, RTF1, RTL10, RTL8A, RUBCN, RUSC1, RUVBL1, RWDD1,
RXFP4, RYR1, S100A10, S100A11, S100A14, S100A2, S100A6, S100PBP, SACM1L, SAFB, SAMD8, SAMHD1, SAMTOR, SAR1B, SARAF, SART3, SAYSD1, SBDSP1, SCAF11, SCAI, SCAND3, SCAP, SCARNA16, SCARNA2, SCARNA21B,
SCLT1, SCMH1, SCN9A, SCOC, SCP2, SCRIB, SCYL3, SDC3, SDF2L1, SDHAF3, SDHAP2, SDHB, SEC11A, SEC13, SEC22B, SEC22C, SEC24C, SEC31A, SEL1L, SELENOI, SELENOW, SEMA4B, SEMA4C, SENP5, SEPTIN1,
SEPTIN5, SEPTIN7, SEPTIN7-DT, SEPTIN7P11, SEPTIN7P13, SEPTIN9, SERAC1, SERPINF1, SERPINI1, SERTAD2, SERTAD3, SET, SETD2, SETD4, SETD5, SETD9, SF3A3, SF3B3, SFI1, SGK1, SGPL1, SH2B1, SH2D3C, SH2D6, SH3BP5,
SHC4, SHISA5, SHLD3, SHPRH, SHTN1, SIDT2, SIN3A, SINHCAF, SIPA1L3, SIRT2, SKAP2, SKI, SKIC2, SKIC3, SKP2, SLC15A4, SLC17A7, SLC23A1, SLC25A10, SLC25A12, SLC25A16, SLC25A19, SLC25A23, SLC25A24, SLC25A32,
SLC25A37, SLC25A39, SLC25A40, SLC25A51, SLC26A1, SLC27A5, SLC2A11, SLC2A8, SLC30A5, SLC34A1, SLC35B3, SLC35B4, SLC35D4, SLC35E1, SLC37A3, SLC3A2, SLC43A3, SLC44A1, SLC5A6, SLC60A2, SLC60A2-DT, SLC61A1, SLC67A2, SLC7A11, SLC7A6OS,
SLC7A8, SLC8A2, SLC8B1, SLC9A6, SLF1, SLTM, SLX9, SMAP1, SMAP2, SMARCA4, SMARCC1, SMARCD1, SMARCE1, SMC6, SMCHD1, SMG1P1, SMG6, SMIM13, SMIM14, SMIM14-DT, SMIM15, SMIM26, SMOX, SMPD1, SMU1,
SMYD3, SNAP29, SNAPC5, SNHG1, SNHG17, SNHG19, SNHG20, SNHG21, SNHG3, SNHG32, SNHG33, SNHG5, SNORA13, SNORA44, SNORA56, SNORA61, SNORA71C, SNORA77B, SNORA80D, SNORA84, SNORD13P3, SNORD25, SNORD26, SNORD42A, SNORD45C,
SNORD48, SNORD4B, SNORD60, SNRNP70, SNRPC, SNRPE, SNRPF, SNRPF-DT, SNTA1, SNUPN, SNX14, SNX17, SNX2P1, SNX3, SNX33, SNX9, SOD2, SOFU1, SORD, SOX2-OT, SOX6, SP140L, SPACA5, SPAG1, SPAG5,
SPAG9, SPAST, SPATA7, SPCS1, SPCS2, SPDEF, SPEG, SPG11, SPHK2, SPIDR, SPINDOC, SPINT1, SPIRE2, SPN, SPOCD1, SPOPL, SPSB3, SPTAN1, SPTBN4, SPTLC1, SQSTM1, SRD5A3-AS1, SREK1IP1, SRFBP1, SRGAP1,
SRGAP2, SRP68, SRP9, SRPK2, SRPRB, SRRM1, SRRM2, SRRT, SRSF1, SRSF10, SRSF2, SRSF3, SRSF7, SRXN1, SSBP1, SSBP2, SSBP3, SSC4D, SSR3, ST6GALNAC4, ST6GALNAC6, ST7-AS2, ST7-OT4, STARD3NL, STARD9,
STAT2, STAT6, STIM1, STK10, STK17B, STK40, STPG1, STRIP2, STRN4, STT3A, STT3B, STUB1, STX11, STX12, STX1A, STXBP2, STXBP3, STXBP5-AS1, SUCO, SUGT1P1, SULT1A2, SULT6B1, SUMF2, SUMO2P16, SUMO4,
SUN1, SUOX, SUPT3H, SUSD3, SVIL-AS1, SWI5, SYAP1, SYNC, SYNJ2, SYNRG, SYT5, SYTL1, SYTL3, TAB2, TAF13, TAF1D, TAF4B, TAF5L, TAMM41, TANGO2, TANGO6, TAP1, TAP2, TAPBPL, TARBP1,
TARDBP, TARS1, TARS2, TARS3, TASOR2, TASP1, TATDN1, TATDN2, TAX1BP1, TBC1D16, TBC1D19, TBC1D22B, TBC1D5, TBC1D9B, TBCB, TBCC, TBCCD1, TBK1, TBP, TBXAS1, TCAF1, TCAIM, TCEA2, TCF12, TCF19,
TCF25, TCF4, TCIRG1, TDG, TDRKH, TDRKH-AS1, TEFM, TEKTIP1, TEP1, TERF1, TESC, TEX2, TEX41, TEX9, TFB2M, TFE3, TFEB, TFPI, TFR2, TFRC, TGFB1, TGFBR1, TGFBRAP1, TGIF1, TGM5,
TH2LCRR, THADA, THAP5, THAP8, THEM4, THNSL1, THOC1, THOC2, TIAM2, TICRR, TIGD4, TIMM17A, TIMM29, TJP2, TLK2, TLN1, TM7SF2, TM9SF4, TMA7B, TMC6, TMCO1, TMEM128, TMEM131, TMEM138, TMEM144,
TMEM150B, TMEM161A, TMEM168, TMEM170A, TMEM18, TMEM183A, TMEM191A, TMEM191C, TMEM209, TMEM217, TMEM218, TMEM222, TMEM231, TMEM248, TMEM260, TMEM273, TMEM274P, TMEM30A-DT, TMEM33, TMEM35B, TMEM39A, TMEM39B, TMEM50B, TMEM62, TMEM63A,
TMEM67, TMEM68, TMEM69, TMEM9, TMEM91, TMOD3, TMPO, TMPRSS9, TMTC3, TMX1, TMX3, TMX4, TNFRSF10A, TNFRSF10A-DT, TNFRSF14, TNFSF10, TNK2, TNRC6A, TNRC6C, TNXB, TOE1, TOM1L2, TOMM40, TOP1, TOP3B,
TOR1A, TOR1AIP1, TP53BP1, TP53BP2, TPI1P2, TPM3, TPR, TRAF2, TRAF3IP2, TRAF7, TRAPPC1, TRAPPC13, TRAPPC8, TRBV13, TRGV7, TRIB3, TRIM15, TRIM23, TRIM24, TRIM27, TRIM36, TRIM56, TRIM59, TRIM59-IFT80, TRIM63,
TRIM69, TRIOBP, TRIP6, TRMO, TRMT2A, TRMT44, TRMT6, TRNAU1AP, TRNT1, TROAP, TRPC4AP, TRPC7, TRPM7, TRUB2, TSC2, TSEN15, TSG101, TSGA10, TSHR, TSLIG3C, TSPAN10, TSPAN3, TSPOAP1, TSPOAP1-AS1, TSPY26P,
TSTD3, TTBK2, TTC13, TTC27, TTC32, TTF2, TTLL13, TTLL9, TUBA1B, TUBA3FP, TUBB4B, TUBD1, TUBE1, TUBG1, TUBGCP5, TUT4, TXNDC12, TXNDC15, TXNRD1, TXNRD2, TYK2, TYW1, TYW5, U47924.1, UBAC1,
UBAC2, UBC, UBE2B, UBE2D2, UBE2D3, UBE2E1, UBE2L3, UBE2M, UBE2O, UBE2T, UBE2V1P4, UBE2W, UBE2Z, UBE3B, UBLCP1, UBP1, UBR4, UBR5, UBXN1, UBXN11, UBXN2A, UBXN4, UBXN6, UCHL5, UCK2,
UCKL1, UCP3, UFC1, UFL1, UFSP2, UGCG, UGDH, UGGT2, UGT2B7, ULK4, UNC119B, UNC5B-AS1, UPF2, UQCC1, UQCC4, UQCC6, UQCRC1, UQCRH, USF3, USP13, USP20, USP24, USP31, USP33, USP34,
USP38, USP38-DT, USP4, USP42, USP48, USP54, USP7, UTP11, UTP14A, UTP23, UTP25, UTP6, UVRAG, VAC14, VAMP3, VAMP7, VANGL1, VARS1, VARS2, VAT1, Vault-3, VDAC3, VEZF1, VEZT, VGLL4,
VIL1, VIRMA, VIRMA-DT, VMA22, VMP1, VPS13B, VPS13D, VPS26BP1, VPS26C, VPS51, VPS52, VRK2, VRK3, VSIR, VSTM4, VTA1, VTRNA1-1, VTRNA1-2, VTRNA1-3, VTRNA2-1, VWA7, WAC, WASF1, WASF2, WASH3P,
WASHC2C, WASHC2FP, WBP2, WDCP, WDFY2, WDPCP, WDR11, WDR11-DT, WDR26, WDR27, WDR3, WDR31, WDR36, WDR4, WDR47, WDR59, WDR62, WDR70, WDR91, WDTC1, WEE1, WEE2-AS1, WHR1, WHRN, WIPI2,
WRNIP1, WSB2, WWC2-AS1, WWOX, XPR1, XRCC1, XRCC2, XRN1, XRRA1, XYLB, YAF2, YARS1, YES1, YJU2B, YPEL1, YTHDF3, YY1AP1, Y_RNA, Z82244.1, Z98752.1, ZAR1L, ZBED8L, ZBTB17, ZBTB38, ZBTB41,
ZBTB9, ZC3H10, ZC3H12A, ZC3H15, ZC3H6, ZC3HAV1, ZCCHC9, ZDHHC14, ZDHHC17, ZDHHC1P1, ZDHHC4, ZDHHC7, ZDHHC8, ZEB2, ZFP69B, ZFYVE1, ZFYVE28, ZFYVE9, ZGPAT, ZKSCAN4, ZKSCAN8, ZMYM4, ZMYM6, ZMYND12, ZMYND8,
ZNF10, ZNF100, ZNF143, ZNF169, ZNF17, ZNF174, ZNF182, ZNF184, ZNF2, ZNF20, ZNF200, ZNF212, ZNF235, ZNF253, ZNF266, ZNF268, ZNF271P, ZNF276, ZNF280A, ZNF280B, ZNF280D, ZNF282, ZNF292, ZNF30, ZNF300,
ZNF304, ZNF347, ZNF354B, ZNF385A, ZNF385C, ZNF394, ZNF410, ZNF432, ZNF436, ZNF436-AS1, ZNF445, ZNF446, ZNF460, ZNF48, ZNF487, ZNF490, ZNF514, ZNF516, ZNF519, ZNF526, ZNF543, ZNF546, ZNF566, ZNF566-AS1, ZNF56P,
ZNF584, ZNF589, ZNF593OS, ZNF598, ZNF616, ZNF619, ZNF620, ZNF621, ZNF622, ZNF624, ZNF653, ZNF669, ZNF670, ZNF670-ZNF695, ZNF672, ZNF675, ZNF684, ZNF688, ZNF689, ZNF695, ZNF699, ZNF714, ZNF721, ZNF736, ZNF740,
ZNF767P, ZNF778, ZNF780A, ZNF785, ZNF804B, ZNF821, ZNF823, ZNF862, ZNF891, ZNHIT3, ZSCAN12, ZSCAN25, ZSCAN26, ZSCAN29, ZSCAN30, ZSCAN31, ZSCAN32, ZSWIM1, ZSWIM9, ZYX
